Organism: Schizosaccharomyces pombe
Source: Gene Ontology annotations
Aspect: molecular function
Evidence codes: ISO sequence orthology

Genes annotated directly (1):
- nfs1 (cysteine desulfurase Nfs1): enables, ISO

GO term: sulfur carrier activity
Covalently binding to sulfur and delivering it to an acceptor molecule.
Identifier: GO:0097163
Parent terms: is a molecular carrier activity
